Organism: Canis lupus familiaris
Source: Gene Ontology annotations
Aspect: molecular function
Evidence codes: IEA electronic annotation

Genes annotated directly (1):
- TAP2 (transporter 2, ATP binding cassette subfamily B member): enables, IEA

Further genes annotated to more specific terms (1):
KLRD1

GO term: MHC class Ib protein binding
Binding to a major histocompatibility complex class Ib molecules.
Identifier: GO:0023029
Parent terms: is a MHC protein binding
Child terms with annotated genes: MHC class Ib protein binding, via antigen binding groove (1)
